# MP:0009009 absent estrous cycle

Organism: Mus musculus
Source: Enrichr library MGI Mammalian Phenotype 2017
Set type: genes associated with a phenotype

Genes (31):
- Afp (alpha fetoprotein)
- Cebpb (CCAAT/enhancer binding protein beta)
- Cftr (CF transmembrane conductance regulator)
- Cyp27b1 (cytochrome P450, family 27, subfamily b, polypeptide 1)
- Cyp7b1 (cytochrome P450, family 7, subfamily b, polypeptide 1)
- Egr1 (early growth response 1)
- Esr1 (estrogen receptor 1 (alpha))
- Fancl (Fanconi anemia, complementation group L)
- Foxa2 (forkhead box A2)
- Foxo3 (forkhead box O3)
- Fshb (follicle stimulating hormone beta)
- Fshr (follicle stimulating hormone receptor)
- Gnrhr (gonadotropin releasing hormone receptor)
- Irs2 (insulin receptor substrate 2)
- Kiss1 (KiSS-1 metastasis-suppressor)
- Kiss1r (KISS1 receptor)
- Lats1 (large tumor suppressor)
- Lepr (leptin receptor)
- Lhb (luteinizing hormone beta)
- Lhcgr (luteinizing hormone/choriogonadotropin receptor)
- Lhx9 (LIM homeobox protein 9)
- Npc1 (NPC intracellular cholesterol transporter 1)
- Npr2 (natriuretic peptide receptor 2)
- Nr2f2 (nuclear receptor subfamily 2, group F, member 2)
- Per1 (period circadian clock 1)
- Per2 (period circadian clock 2)
- Postn (periostin, osteoblast specific factor)
- Ptprs (protein tyrosine phosphatase receptor type S)
- Sirt1 (sirtuin 1)
- Timp1 (tissue inhibitor of metalloproteinase 1)
- Tshr (thyroid stimulating hormone receptor)
